# 2-Hexyloxy-6-Hydroxymethyl-Tetrahydro-Pyran-3,4,5-Triol

Organism: Homo sapiens
Source: Harmonizome dataset DrugBank Drug Targets
Set type: drug
Association: protein-drug associations by manual literature curation
Measurement: association by literature curation

Genes (14):
UQCR10, SDHA, UQCRH, UQCRB, SDHD, SDHB, ABO, UQCRC1, ETFDH, SDHC, UQCRQ, UQCRC2, UQCRFS1, CYC1

Link: http://www.drugbank.ca/drugs/DB04141
